Organism: Xenopus tropicalis
Source: Gene Ontology annotations
Aspect: biological process
Evidence codes: IBA biological aspect of ancestor

Genes annotated directly (1):
- casp8ap2 (caspase 8 associated protein 2): involved in, IBA

GO term: Fas signaling pathway
The series of molecular signals initiated by the binding of a ligand to a Fas receptor on the surface of the cell, and ending with the regulation of a downstream cellular process, e.g. transcription. Fas is a death domain-containing member of the tumor necrosis factor receptor (TNFR) superfamily.
Identifier: GO:0036337
Synonyms: Apo-1 signaling pathway; CD95 signaling pathway; Fas receptor signaling pathway; FasR signaling pathway
Parent terms: is a cell surface receptor signaling pathway
